Organism: Mus musculus
Source: MSigDB 2026.2.Mm, GO biological process

Members (11):
Spast, Fign, Katnal2, Lzts2, Fignl1, Katnb1, Ttll11, Katna1, Ttll6, Fignl2, Katnal1

Gene list: GOBP_MICROTUBULE_SEVERING
microtubule severing
Exact source: GO:0051013
